# GTEx Stomach 20-29 vs 40-49

Organism: Homo sapiens
Source: Harmonizome dataset GTEx Tissue-Specific Aging Signatures
Set type: tissue sample
Association: gene-tissue sample associations by differential expression of gene across tissue samples
Measurement: gene expression by RNA-seq

aging signature described by "GTEx [Tissue] [Background Age] vs [Sample Age]" (Genotype Tissue Expression)

Increased expression (1):
- EYA4 (EYA transcriptional coactivator and phosphatase 4)
